Compound: GSK1558669A
Species: Homo sapiens
Database: Probes & Drugs

Targets (101):
- TNIK (TRAF2 and NCK interacting kinase): inhibitor; biochemical pActivity 5.92
- PTK2B (protein tyrosine kinase 2 beta): inhibitor; biochemical pActivity 7.07
- PRKAG2 (protein kinase AMP-activated non-catalytic subunit gamma 2): inhibitor; biochemical pActivity 7.08
- MAP4K1 (mitogen-activated protein kinase kinase kinase kinase 1): inhibitor; biochemical pActivity 6.57
- AURKA (aurora kinase A): inhibitor; biochemical pActivity 7.92
- SIK3 (SIK family kinase 3): inhibitor; biochemical pActivity 6.01
- SLK (STE20 like kinase): inhibitor; biochemical pActivity 7.07
- FGFR1 (fibroblast growth factor receptor 1): inhibitor; biochemical pActivity 7.13
- CAMKK2 (calcium/calmodulin dependent protein kinase kinase 2): inhibitor; biochemical pActivity 5.85
- ABL2 (ABL proto-oncogene 2, non-receptor tyrosine kinase): inhibitor; biochemical pActivity 6.48
- PLK4 (polo like kinase 4): inhibitor; biochemical pActivity 6.38
- YES1 (YES proto-oncogene 1, Src family tyrosine kinase): inhibitor; biochemical pActivity 6.5
- MAP3K11 (mitogen-activated protein kinase kinase kinase 11): inhibitor; biochemical pActivity 7.69
- RPS6KA6 (ribosomal protein S6 kinase A6): inhibitor; biochemical pActivity 7.46
- SIK2 (salt inducible kinase 2): inhibitor; biochemical pActivity 7.85
- CDK16 (cyclin dependent kinase 16): inhibitor; biochemical pActivity 5.9
- GSK3B (glycogen synthase kinase 3 beta): inhibitor; biochemical pActivity 7.48
- NEK2 (NIMA related kinase 2): inhibitor; biochemical pActivity 6.07
- MAP4K5 (mitogen-activated protein kinase kinase kinase kinase 5): inhibitor; biochemical pActivity 6.26
- FER (FER tyrosine kinase): inhibitor; biochemical pActivity 6.86
- WEE1 (WEE1 G2 checkpoint kinase): inhibitor; biochemical pActivity 7.98
- LATS1 (large tumor suppressor kinase 1): inhibitor; biochemical pActivity 6.69
- IKBKE (inhibitor of nuclear factor kappa B kinase subunit epsilon): inhibitor; biochemical pActivity 6.26
- TBK1 (TANK binding kinase 1): inhibitor; biochemical pActivity 6.77
- MARK2 (microtubule affinity regulating kinase 2): inhibitor; biochemical pActivity 6.54
- RPS6KA4 (ribosomal protein S6 kinase A4): inhibitor; biochemical pActivity 6.48
- RET (ret proto-oncogene): inhibitor; biochemical pActivity 7.28
- ULK3 (unc-51 like kinase 3): inhibitor; biochemical pActivity 7.7
- BCR (BCR activator of RhoGEF and GTPase): inhibitor; biochemical pActivity 7.01
- BTK (Bruton tyrosine kinase): inhibitor; biochemical pActivity 6.06
- DDR1 (discoidin domain receptor tyrosine kinase 1): inhibitor; biochemical pActivity 6.5
- RIOK2 (RIO kinase 2): inhibitor; biochemical pActivity 6.0
- MELK (maternal embryonic leucine zipper kinase): inhibitor; biochemical pActivity 6.13
- NEK1 (NIMA related kinase 1): inhibitor; biochemical pActivity 6.57
- FYN (FYN proto-oncogene, Src family tyrosine kinase): inhibitor; biochemical pActivity 6.56
- IRAK4 (interleukin 1 receptor associated kinase 4): inhibitor; biochemical pActivity 6.83
- MAP4K3 (mitogen-activated protein kinase kinase kinase kinase 3): inhibitor; biochemical pActivity 6.91
- ULK1 (unc-51 like autophagy activating kinase 1): inhibitor; biochemical pActivity 7.11
- CSNK2A1 (casein kinase 2 alpha 1): inhibitor; biochemical pActivity 7.8
- FES (FES proto-oncogene, tyrosine kinase): inhibitor; biochemical pActivity 6.41
- PRKAA1 (protein kinase AMP-activated catalytic subunit alpha 1): inhibitor; biochemical pActivity 7.44
- PKMYT1 (protein kinase, membrane associated tyrosine/threonine 1): biochemical pActivity 6.34
- CDK2 (cyclin dependent kinase 2): inhibitor; biochemical pActivity 6.17
- STK10 (serine/threonine kinase 10): inhibitor; biochemical pActivity 6.8
- STK16 (serine/threonine kinase 16): inhibitor; biochemical pActivity 5.8
- HCK (HCK proto-oncogene, Src family tyrosine kinase): inhibitor; biochemical pActivity 6.38
- PRKAA2 (protein kinase AMP-activated catalytic subunit alpha 2): inhibitor; biochemical pActivity 7.82
- PLK1 (polo like kinase 1): inhibitor; biochemical pActivity 6.95
- NUAK2 (NUAK family kinase 2): inhibitor; biochemical pActivity 7.48
- MAP3K4 (mitogen-activated protein kinase kinase kinase 4): inhibitor; biochemical pActivity 7.24
- CHEK1 (checkpoint kinase 1): inhibitor; biochemical pActivity 6.86
- PTK6 (protein tyrosine kinase 6): inhibitor; biochemical pActivity 7.35
- ABL1 (ABL proto-oncogene 1, non-receptor tyrosine kinase): inhibitor; biochemical pActivity 6.95
- PDGFRB (platelet derived growth factor receptor beta): inhibitor; biochemical pActivity 5.99
- LCK (LCK proto-oncogene, Src family tyrosine kinase): inhibitor; biochemical pActivity 7.14
- RPS6KA1 (ribosomal protein S6 kinase A1): inhibitor; biochemical pActivity 6.83
- DYRK1A (dual specificity tyrosine phosphorylation regulated kinase 1A): inhibitor; biochemical pActivity 6.02
- CSNK2A2 (casein kinase 2 alpha 2): inhibitor; biochemical pActivity 8.15
- MYLK3 (myosin light chain kinase 3): inhibitor; biochemical pActivity 7.64
- LIMK1 (LIM domain kinase 1): inhibitor; biochemical pActivity 5.86
- JAK1 (Janus kinase 1): inhibitor; biochemical pActivity 7.31
- RPS6KB1 (ribosomal protein S6 kinase B1): inhibitor; biochemical pActivity 5.78
- PRKCA (protein kinase C alpha): inhibitor; biochemical pActivity 5.91
- CSNK2A3 (casein kinase 2 alpha 3): inhibitor; biochemical pActivity 7.8
- CLK4 (CDC like kinase 4): inhibitor; biochemical pActivity 7.33
- PTK2 (protein tyrosine kinase 2): inhibitor; biochemical pActivity 8.03
- DDR2 (discoidin domain receptor tyrosine kinase 2): inhibitor; biochemical pActivity 5.94
- CLK1 (CDC like kinase 1): inhibitor; biochemical pActivity 7.28
- CDK5 (cyclin dependent kinase 5): inhibitor; biochemical pActivity 7.07
- CDK10 (cyclin dependent kinase 10): inhibitor; biochemical pActivity 5.84
- MAPK9 (mitogen-activated protein kinase 9): inhibitor; biochemical pActivity 6.37
- GAK (cyclin G associated kinase): inhibitor; biochemical pActivity 6.19
- MARK3 (microtubule affinity regulating kinase 3): inhibitor; biochemical pActivity 6.76
- AURKB (aurora kinase B): inhibitor; biochemical pActivity 7.35
- IRAK3 (interleukin 1 receptor associated kinase 3): inhibitor; biochemical pActivity 7.14
- MAP2K5 (mitogen-activated protein kinase kinase 5): inhibitor; biochemical pActivity 6.5
- STK26 (serine/threonine kinase 26): inhibitor; biochemical pActivity 5.78
- PRKAG1 (protein kinase AMP-activated non-catalytic subunit gamma 1): inhibitor; biochemical pActivity 7.16
- ERN1 (endoplasmic reticulum to nucleus signaling 1): inhibitor; biochemical pActivity 5.67
- NEK9 (NIMA related kinase 9): inhibitor; biochemical pActivity 6.78
- CDK17 (cyclin dependent kinase 17): inhibitor; biochemical pActivity 6.1
- SYK (spleen associated tyrosine kinase): inhibitor; biochemical pActivity 5.84
- TNK1 (tyrosine kinase non receptor 1): inhibitor; biochemical pActivity 7.92
- INSR (insulin receptor): inhibitor; biochemical pActivity 6.16
- MARK4 (microtubule affinity regulating kinase 4): inhibitor; biochemical pActivity 7.19
- IRAK1 (interleukin 1 receptor associated kinase 1): inhibitor; biochemical pActivity 6.33
- GSK3A (glycogen synthase kinase 3 alpha): inhibitor; biochemical pActivity 7.51
- IGF1R (insulin like growth factor 1 receptor): inhibitor; biochemical pActivity 6.12
- RPS6KA3 (ribosomal protein S6 kinase A3): inhibitor; biochemical pActivity 6.96
- BMP2K (BMP2 inducible kinase): inhibitor; biochemical pActivity 6.69
- BUB1 (BUB1 mitotic checkpoint serine/threonine kinase): inhibitor; biochemical pActivity 5.89
- PAK4 (p21 (RAC1) activated kinase 4): inhibitor; biochemical pActivity 6.77
- FLT3 (fms related receptor tyrosine kinase 3): inhibitor; biochemical pActivity 7.45
- MAPK10 (mitogen-activated protein kinase 10): inhibitor; biochemical pActivity 6.11
- FLT4 (fms related receptor tyrosine kinase 4): inhibitor; biochemical pActivity 8.18
- MET (MET proto-oncogene, receptor tyrosine kinase): inhibitor; biochemical pActivity 5.8
- AAK1 (AP2 associated kinase 1): inhibitor; biochemical pActivity 6.79
- STK4 (serine/threonine kinase 4): inhibitor; biochemical pActivity 6.06
- NUAK1 (NUAK family kinase 1): inhibitor; biochemical pActivity 7.41
- LYN (LYN proto-oncogene, Src family tyrosine kinase): inhibitor; biochemical pActivity 6.14
- PIP4K2C (phosphatidylinositol-5-phosphate 4-kinase type 2 gamma): inhibitor; biochemical pActivity 5.65
